Set: GTEx SmallIntestine 20-29 vs 50-59
Species: Homo sapiens
Database: Enrichr library GTEx Aging Signatures 2021
Set type: genes differentially expressed between older and younger samples
Resource: https://gtexportal.org/

Up-regulated or higher (250):
ABCB5, ANO3, APOA1, APOC3, AQP7P2, ARHGAP44-AS1, ARMC3, ASB5, ATCAY, ATE1OSP, ATP1A2, BCHE, BRD9P2, BTC, C6orf118, CADM2, CASQ2, CDH19, CHRM2, CKB, CLDN8, CLVS2, CNGA3, CNN1, COL24A1,
CPXM2, CSMD3, CTNNA3, CTXN1, CTXN2, CYP4F60P, DANT2, DCAF12L2, DCC, DCDC2C, DES, DGKB, DLK1, DMRT3, DPP6, ECRG4, EGFR-AS1, ELAVL2, ELAVL4, EMX2, EPHA5, EPHA6, ESYT3, EYA4, F2,
FADS6, FAXC, FGF5, FLJ16779, FLNC, FMN2, FOXD3, FOXD3-AS1, FRMD6-AS2, FRRS1L, GABRG2, GALR1, GAP43, GFRA3, GPR12, GPR26, GRIA2, H19, HAND2, HBA1, HBA2, HBB, HBD, HMX1, HNF4A-AS1,
HOXB13, HPN-AS1, HRH3, HS6ST3, HSPA1B, HSPB3, HYMAI, IGSF11, INA, JPH2, KANK4, KCNB1, KCNQ2, KIAA2012, KIF1A, KLF17, KLHDC8A, LHFPL4, LINC00365, LINC00462, LINC00488, LINC00632, LINC00670, LINC00682, LINC01018,
LINC01088, LINC01198, LINC01289, LINC01291, LINC01505, LINC01606, LINC01687, LINC01697, LINC01844, LINC01987, LINC02268, LINC02360, LINC02613, LINC02677, LMO3, LOC100131635, LOC101927825, LOC101928251, LOC101930421, LOC105369203, LOC105374338, LRAT, LRP1B, LRRC3B, LRRTM3,
LRRTM4, MAPK4, MARCHF11, MGAT4C, MIR137HG, MIR9-2HG, MTHFD2P1, MTND1P23, MYH11, MYOC, MYOCD, MYT1L, NDNF, NEFL, NGB, NHLH2, NKAIN4, NRSN1, NRXN1, NTM, NWD2, OLFM3, OPRK1, OPRM1, OSR1,
P3H2-AS1, PCA3, PCARE, PCAT4, PCDH10, PCDHB1, PCYT1B, PENK, PGM5, PHOX2B, PIGZ, PIRT, PLAC9P1, PLK5, PLP1, PLPP4, PLXNB3, PNCK, PNLIPRP3, PNMA6E, PNMA8C, PPP1R3A, PRIMA1, PRKAA2, PTCHD1,
PTCHD4, PTGIS, PTN, PTPRZ1, PURPL, QRFPR, RASGEF1C, RBFOX3, RBPMS2, REEP1, RFPL4B, RGS4, RHAG, RHOG2P, RIT2, RND2, RPL7L1P9, RPS17P1, RPS2P30, RTBDN, RTP1, RYR3-DT, SEMA3E, SEPTIN12, SFRP5,
SH3GL3, SHC4, SHISA6, SHISA9, SHOX2, SLC18A3, SLC5A7, SLC6A15, SLC7A14, SLCO1B3, SLCO1B7, SLITRK3, SLN, SMIM2, SORBS1, SOX1-OT, SOX2, SOX2-OT, SPATA4, SPATS1, SPHKAP, ST8SIA3, STC1, SULT2A1, SUPT20HL1,
SUPT20HL2, SV2C, SYT4, TACR2, TBX5, TCEAL2, TCEAL6, TEX44, THNSL2, TMEFF2, TMEM130, TMEM35A, TMPRSS7, TTC3-AS1, UBE2QL1, USH1G, VN1R85P, VSTM2A, VSTM2B, VSTM2B-DT, WFIKKN2, ZDHHC22, ZFHX4, ZIC1, ZNF728

Down-regulated or lower (250):
AIM2 ALPK2 APOC2 ARRDC5 ASF1B ASPM ATOSBP1 AURKB BANK1 BFSP2-AS1 BIRC5 BLK BTLA BTN1A1 BUB1 BUB1B C11orf21 C12orf42 CAMP CARD11 CARD17P CCL17 CCL18 CCL19 CCL20
CCL22 CCL24 CCL25 CCR4 CCR6 CCR7 CCR9 CD19 CD1C CD22 CD24 CD37 CD3G CD5 CD52 CD6 CD72 CD79A CD79B CDC20 CDC45 CETP CHRM3-AS2 CLEC17A CLEC4M
CLSPN CNR2 CPA5 CR2 CTLA4 CTSE CXCL13 CXCL5 CXCL6 CXCL9 CXCR5 CXorf65 DAPP1 DEFA6 DEPDC1 DERL3 DLGAP5 DMBT1 DNAH8 DNAJC5B DNASE1L3 DPPA4 E2F2 E2F8 EDAR
ERMN EXO1 FAM111B FAM177B FAM30A FCAMR FCER2 FCMR FCRL1 FCRL2 FCRL3 FCRL4 FCRL5 FCRLA FDCSP FOXP3 GABRP GAPT GCG GH1 GJB3 GJB4 GLYATL1B GNAT3 GPR18
GTSE1 GTSF1L GZMK H1-5 HJURP HLA-DOB HSH2D ICAM3 ICOS IKZF3 IL17REL IL21-AS1 IL21R IL22RA2 IL24 IL2RA ITLN2 KEL KIF18B KMO KRT18P39 KRT72 KRT73 KRT73-AS1 LAIR2
LAMP3 LARGE2 LCN2 LEF1 LEF1-AS1 LILRA4 LINC00402 LINC00494 LINC00861 LINC00926 LINC00996 LINC01163 LINC01215 LINC01259 LINC01281 LINC01781 LINC01800 LINC01891 LINC02273 LINC02422 LINC02532 LINGO4 LNROP LOC100128310 LOC101929698
LOC102723692 LOC107986115 LOC285766 LTA LTB LTF LY9 MAJIN MDS2 MIR4432HG MKI67 MMP1 MMP12 MS4A1 MYBL2 MZB1 NAPSB NCAPG NCAPH NCR3 NEIL3 NEK2 NETO1 NIBAN3 NLRP2
NLRP4 NPHS1 NT5DC4 OLFM4 P2RX5 P2RY10 PARP15 PAX5 PBK PCLAF PLA2G2D PLA2G7 POU2AF1 PRAMENP REG1A REG1B REG3A REG3G RN7SL842P RPL6P4 RPL9P33 RPS2P36 RRM2 RTKN2 S1PR4
SAILR SELL SERPINA4 SERPINA9 SHISAL2A SIRPG SIRPG-AS1 SIT1 SKA1 SKA3 SLAMF6 SLC12A3 SLC5A5 SLC6A14 SP140 SPIB SPIC SSTR3 STAP1 TBC1D10C TCL1A TCL1B TIFAB TIGIT TIMD4
TLR10 TMEM156 TNF TNFRSF13B TNFRSF13C TNFRSF17 TNFRSF9 TNFSF11 TOP2A TPX2 TRAF3IP3 TREML2 TTC24 TTC9-DT TTK UBD UBE2C UGT2B15 UGT2B17 UHRF1 UICLM WDFY4 ZBED2 ZBTB32 ZNF80
